Organism: Arabidopsis thaliana
Source: AGRIS AtRegNet (part 1 of 4)

DAP-seq targets, PMID 27203113 (8888):
PTAC16, AT3G16210, AT3G21650, BGLU3, AT1G65560, AT5G64190, AT1G61980, AGD15, AT2G40420, AT5G07600, TBP1, IQD27, AT3G57880, AT3G44970, PBP1, AT5G22180, AT3G20280, AT5G44080, PRA1.G2, AT4G28080, GH9B6, AT3G13780, AT3G49810, RTFL18, FDM3,
ACT9, AST91, AT1G55615, AT4G38260, AT5G53960, AT1G18360, LBD13, AT4G30330, XTH33, AT3G60210, GLP4, LRL3, MCM10, CSLB02, AT2G27730, AT3G30160, AT1G17630, BSK6, MAPKKK6, AT4G28652, AT1G43000, AT1G15385, SQS2, AT2G43230, HAF01,
MYB82, AT5G56400, AT5G65960, LAC17, AT1G04570, EMB1691, AT3G10750, HDG4, AT1G12290, AT5G26582, CHUP1, AT3G58300, AT4G19985, AT1G80150, ABCG38, TET13, AT3G03030, AT5G01720, AGL30, AT5G04310, AT2G01710, AT1G68110, AATP1, MT1C, AT5G60190,
AT3G27997, NUDT10, AT4G05583, AT5G53380, AT2G20030, LBD38, RIC10, AT1G14260, AT2G05090, AT1G35050, AT4G13230, AT3G24460, CNGC7, BSL3, CYP98A3, AT2G41200, AT4G20800, RRP4, EXPA1, AT1G28180, AT3G05770, AT2G32550, RUG3, EMB2271, AT1G72620,
AT1G09176, AT2G23755, ACT7, ULI3, XTH17, AT4G10050, GAT1_2.1, AT3G45670, AT1G08910, MIR399d, AT5G54820, AT3G10986, AT4G24070, AT1G77520, AT1G23724, AT2G46230, XPO1A, AT3G11600, BAG2, AT2G43880, AGO7, AT2G41473, AT3G44765, AT1G64020, AT3G22540,
AT3G03970, AT1G11410, AT3G07000, AT1G17270, AT4G28990, AT1G48070, WRKY29, PPC4, AT3G10440, AT1G33890, AT1G70200, AT5G04390, LATE, AT5G41390, APX5, AT4G17780, XCP2, AT3G07195, AT1G50970, AT3G43930, RDUF1, AT1G78190, ABCB2, AT2G27505, HB30,
AT3G22030, MYB67, AT2G27520, SYP31, AT2G01820, ALN, CYP71B33, PFK4, FIO1, AT1G57720, AT5G21900, AT4G05500, APM1, AT1G12460, AT5G65340, GCL2, AT1G62630, AT5G11460, AT5G42620, AT1G49050, AT3G26235, AT5G08450, AT3G27865, IRX1, ATGA2OX1,
RLP32, AT1G68526, EXO70H2, AT4G05594, AT1G66010, AT3G19540, AT4G07720, TBL26, AT3G11740, AT3G17520, AT5G08391, AT5G45200, CRK41, AT2G43590, AT1G21350, AT1G01180, EXL2, AT5G37460, AT5G57120, AT5G66817, AT1G65690, AT1G11810, AT3G55160, AT4G02650, AT5G13260,
AT3G49051, AT1G14780, AT1G28591, AT3G03240, SPL9, AT3G10590, AT5G24450, AT3G57840, AT3G25120, AT4G10300, AT5G37790, AT2G18970, PSAD-1, AT5G43770, AT3G46280, AT3G43850, AT3G55890, FLA21, AT2G47970, AT1G63770, DRH1, AT1G04900, CYP707A1, AT4G10430, NAC007,
AT4G14190, AT3G09375, MCA2, AT1G67570, AT3G13432, AT2G35215, AT5G49100, scpl30, AT3G27880, AT3G05460, AT1G26890, AT1G28100, AT5G15700, AT2G35387, AT4G15420, AT2G21530, AT1G63810, AT3G25610, CCR3, AT5G17590, AT1G10090, AT5G59600, AT1G11145, GAMMA-TIP, AT5G10730,
AT5G27020, AT3G08947, DIN9, DOX1, AT2G35080, CYP81G1, SBE2.2, WRKY3, AT4G16490, MPK19, AT3G55420, AT1G76370, UMAMIT46, AT3G28790, 4CL8, LPD1, OPT6, MIF3, PFT1, LAC7, HS1, AT1G04910, AT5G02460, AT2G24510, SEC15A,
AT4G04380, AT1G03020, TRANS11, AT2G41790, AT1G03010, AT1G64050, AT3G56410, RKD3, TBL2, AT3G21945, CNGC15, ASHR2, scpl29, AT1G49015, MAKR4, AT1G77840, AT5G58520, AT5G48510, AT3G42890, AT1G63730, AT1G21330, SEOa, AT5G26090, NBP35, AT3G60340,
AT2G18810, WIT2, AT2G01680, CYP71B32, AT4G36988, AT4G29050, AT3G48790, MAMI, AT3G46850, AT5G54210, AT5G21020, AT4G20420, CNGC13, AT1G14300, AT1G53630, AT5G39000, PHT1;7, LTI65, AT4G39140, AT4G07454, AT5G01090, AT2G20970, AT3G60920, AT4G06487, AT1G54010,
AT4G27610, AT2G28590, ACS8, AT5G35830, AT4G16930, GTE7, GAD5, AT1G05700, AT3G42434, UMAMIT20, AT5G17340, MSL5, AT1G14710, AT5G57460, bHLH071, LACS1, RRA2, AT3G13610, AGC1.5, ANAC087, AT4G02140, AT2G38350, AUR3, UGT87A2, AT3G14170,
AT3G14830, ZFN2, HAM1, AT3G04200, AT5G38396, U49.1, AT2G19220, ACS4, AT5G35640, AT4G33070, APC11, AT4G19050, GNA1, AT3G51050, ANN5, RBOHD, AT5G34880, HDA18, AT3G06640, AT2G04790, TPS1, FRB1, AT2G20110, CYP82C2, AT2G45340,
AT5G01712, AT1G75710, AT5G18390, RAC10, ANAC026, AT1G08040, CID8, AT4G30910, AT5G24740, AT2G16210, hemf2, AT1G01830, AT2G29790, ABCC7, AT2G24460, AT1G10880, nMAT1, CYP71B21, AT4G15075, HTB4, ATL8, C2, PERK5, TLP11, AT1G61620,
BLH8, AT2G29860, AT5G04250, AT1G01130, AT5G41710, AT2G29020, CYP705A20, FAF2, AT1G59860, TBL41, AT2G47360, NPX1, AT5G56040, AT3G06142, AT1G77770, AT4G39380, ROPGEF11, AT5G21100, AT5G54585, AT2G27680, AIR3, NRS/ER, AT3G29725, AT5G06330, EMB3143,
LYK4, U1A, AT3G26530, AT5G25840, AT3G59510, AT2G02400, AT1G11090, AT1G34545, MLP168, AOC1, AT4G37860, AT5G59305, cwINV6, SIP1, CRK2, AT1G65875, AT1G69420, AT1G31530, TIM17-1, NAC016, SK6, AT1G27170, ABCG28, SIEL, AT4G36010,
EGL3, AT4G30250, AT5G19870, AT1G32860, AT1G78070, MEE48, emb1138, AT3G18180, iqd15, AT5G47950, AT2G19530, AT3G31420, AT2G37840, AT2G04420, PAO1, RABB1a, AT5G45320, AT1G23300, BAM3, 3BETAHSD/D1, AT4G17010, AT5G64790, AT1G06923, AT5G40000, LECRKA4.1,
GIP1, AT1G21540, CLE11, CRH1, HCEF1, AT1G36440, PMDH2, AT1G08220, AT2G03550, AT1G30780, CYP71B8, AT5G63220, AT2G15500, AT2G01900, AT5G12400, AT3G61720, AT5G16060, AT4G09360, AT5G23212, AT2G25520, AT5G26100, AT3G01870, AT5G25330, AT3G01790, LCR6,
AT5G11140, AT1G33709, AT1G62045, AT1G78400, AT3G52350, CNGC18, SKIP16, AT1G26800, AT3G14580, AT5G15390, APS2, AT1G55070, GH9B5, AT2G24680, AT1G30830, AT5G25510, HEN1, AT5G04010, EMB2785, AT3G27050, DOF6, AT1G04470, NYC1, AT3G01030, AT3G54750,
AT5G02170, AT5G27510, AT3G47410, AT5G63060, RUG1, CPB, PP2-A12, PLDBETA2, CYP76C6, ACS5, AT1G54530, GPAT6, AT5G07910, AT2G32820, AT3G05810, HB27, GAUT12, TBL38, GIK, AT4G37080, XRCC2, AT2G36815, AT1G53660, AAT, AT5G09570,
AT1G04300, UCP2, AT3G17540, OPT2, AT4G16745, AT2G14500, scpl48, CLE43, AT5G11840, AT2G13420, MAT3, AT2G24800, AT5G41100, FLA2, AT2G32360, AT2G25500, AT3G44605, ARAB-1, AGO5, AT1G09812, AT2G17710, AT3G23310, CDPMEK, AT3G43760, CPK14,
AT3G05070, RLP36, AT3G11320, AT5G57391, AT4G26470, NP2, AT2G28130, ASL9, MAP65-9, AT1G14340, AT1G50630, HA4, AT1G51670, AT3G08670, AT1G68220, AT5G42120, AT3G25014, AT3G46570, AT2G33815, AT4G01810, CYP86A1, AT2G41930, ORP1D, AT4G02320, AT1G49520,
CIPK17, HUB1, AT1G04430, RHB1A, TDP1, AT2G44320, NAC052, AT1G21260, AT1G28690, AT1G64290, AT5G04730, AT2G28490, AT3G59710, AT2G18480, YLS5, AT2G45840, AT4G39670, AT5G20310, AT5G23370, AT5G56975, ADS1, AT5G14030, AT1G35330, AT5G03480, RLP54,
GSL11, NF-YA8, AT5G34833, DUT1, AT3G42316, CYP79F1, GDPD3, SOB5, AT1G70960, AT1G30180, NHX2, AMT1;1, AT1G17780, AT3G25577, AT2G24920, FCA, AT3G50230, AT5G22490, AT2G15325, IDD5, AT3G15720, SAC51, AT5G63820, AT3G24260, AT4G23970,
AT1G36960, AT3G42050, AT5G01881, AT2G34820, AT5G65660, AT1G62095, AT2G31210, AT1G13485, ILA, AT5G38700, AT3G22070, MAPKKK13, AT3G47660, AT5G63087, HK1, AT2G44130, AT1G75180, AT2G44820, AT5G03435, AT2G34580, AT2G27410, GATA20, SRO5, CDF3, AT1G11803,
AT2G42930, AT2G11970, AT3G21338, AT2G45500, TH8, AT4G26130, NAP7, AT1G69570, AT5G38310, AT5G61720, AT3G10820, AT2G39300, AT4G19740, AT5G50290, NAP12, PBB2, AT5G54130, AT3G59470, AT1G76920, BAM6, AT3G46901, AT4G15970, AT2G34357, AT4G15040, AT3G03920,
PSK1, AT3G46420, PYL10, AT3G57710, GLR2.4, AT1G73040, TT12, AT2G13460, VSR6, AT5G41800, AT3G22920, AT3G11405, AT2G30695, ZWI, AT5G59130, AT2G16750, AT5G34866, AT5G35660, AT1G72180, AT5G23690, AT1G12380, RCP1, AT2G46000, GIS, AT4G15720,
AT1G54890, AT3G52500, AT4G03630, SRFR1, AT1G14240, TFIIB, ESL1, AT4G14743, Nek7, CXE18, LGO, AT5G37160, SPK1, AT1G57650, PLSP1, AT5G38270, CYP705A2, AT5G56370, AT2G14200, AT2G34370, AT4G19980, AT4G38552, AT1G55430, AT3G50290, AT5G17250,
AT3G02430, AT5G24790, UGT74F2, AT5G45210, AT3G45638, UGT73D1, AT4G12200, AT3G24750, AT1G20240, AT2G17320, AT5G28776, AT2G36780, AT5G31122, AT1G19160, TEJ, AT1G34340, AT2G20350, E1 ALPHA, ABCB19, PMDH1, AT4G12825, AT3G19920, AT1G49560, POLGAMMA2, SHL1,
MYB105, AT1G71015, AT3G47030, AT4G28460, CEL3, RCD1, AT5G19640, AT1G57850, AT1G11330, AT1G62970, AT5G24600, AT5G52850, AT3G19610, AT3G44100, p24delta5, AT5G54090, AT4G25070, AT2G22200, AT3G11490, AT1G26390, AT2G27130, GulLO5, DOF2, CPK32, AT3G45540,
AT4G00300, AT1G52190, AT3G26390, AT1G77460, AT5G24870, AT2G01540, QQT1, AT5G61350, MYB51, AT2G30600, TLP7, AT3G59230, AT5G46160, PIR121, MYB84, PLDDELTA, AT4G29120, AT2G01720, AT4G19670, RLP21, CYP706A1, AT1G69080, AT5G54865, AT1G03520, RING,
AT2G04495, AT3G49460, AT3G13480, MIR864, AT5G09300, AT4G33890, AT2G12660, AT4G00342, ALATS, CYP705A12, AT3G21660, AT1G67610, MIOX5, SARD1, AT5G04386, AT1G55760, AIRP1, AT1G72800, AT2G28720, AT3G27550, AT1G07220, AT1G02540, AT3G46260, UGT84A3, AMT1;4,
AT2G41150, AT1G58170, CLC-B, AT5G65274, WRKY75, GLTP1, LPR1, CR4, SP1L5, AT1G43895, BPS3, AT3G16510, AT4G18330, AT3G43170, AT4G30790, LCBK1, AT4G22490, AT5G60580, AT1G51790, AT1G07030, AT3G54290, AT1G03920, AT2G13080, RPS4, AT5G58640,
AT1G33440, ILR1, AT1G20795, AT5G19170, AT3G16740, AT3G20360, AT4G26540, AT1G43010, AT4G37900, AT1G02700, AT5G16286, AT5G54165, ABO6, MYB50, VHA-A3, AT1G65780, AT1G51035, AT4G22900, FMO GS-OX3, AT5G28927, AT5G29562, AT5G17010, UGE1, AT4G05380, AT3G19200,
AT-HSFA5, AT1G05650, PERK11, AT4G01290, AT3G42553, AT3G22072, NAT12, APG5, VHA-C3, AT1G02460, AT3G42432, LARP1a, AT1G79510, AT2G31550, ARK2, AT4G08053, AT5G39863, AT4G19450, AT2G38800, AT5G32072, AT4G12735, AT4G04990, AT5G42323, AT1G61890, TLP4,
YSL3, AT1G50270, AT5G47460, AT1G48405, AT5G66950, AT1G77150, AT5G23027, AT1G31080, VDD, AT5G45190, AT4G24170, AT5G03795, AFP3, DMP7, AT3G55550, AT2G35480, GLR1.1, PIN4, AT5G03830, SEC5B, DPL1, AT2G29970, AT3G49420, MEE23, AT5G04840,
AT1G19190, AT2G27420, AT1G21580, AT2G26695, AT1G76460, ATG8H, SPP1, AT5G48690, MYB61, AT5G44760, AT3G55780, AT2G33010, MAPKKK17, G3Pp4, NAP, AT2G33420, AT4G14240, MIOX4, AT2G03490, ZIP4, SRO4, RAB7A, AT4G33550, AT5G11820, AT5G53490,
AT2G07700, CYP712A2, AT5G49525, AT5G51280, SOT18, PUM11, CYCD7;1, GDI1, HMT-1, AOX1C, AT3G09830, AT1G36800, AT2G30840, AT4G02090, MYB83, AGP41, SHT, AT3G62840, BGAL5, AT5G07140, PLP6, ALDH2B4, PERK14, TTN1, SEC3A,
AT5G25010, ISU2, BGAL10, AT5G21940, AT3G45965, ROPGEF6, CBL3, emb2734, UGT75B2, AT1G09170, UMAMIT22, AT1G56520, CER2, AT5G18130, AT2G03250, AT1G75670, AT3G51090, AT3G30345, BEE2, XTH3, AtMYB103, SK13, HAOX1, AT5G67640, ARO4,
RUB3, AT5G65207, AT1G30790, AT4G40030, AT5G60010, AT2G33430, AT4G02480, AT1G59740, AT5G59540, AT4G30040, LHT2, AT5G32605, AT5G15550, AT1G55265, CER9, AT1G23037, AT2G35900, 3xHMG-box1, AT3G26580, AGP14, AT1G21150, AT3G44784, PA2, WIP3, MLO14,
AO1, TBL8, AT5G44416, AT2G44940, AT1G13930, AT3G54800, AT4G01245, AT3G45570, AT3G18570, AT5G11070, BPM1, AT5G06125, AT4G23540, AT2G17490, CIPK4, AT5G51500, AT3G22720, AT5G66080, HD2B, AT3G58250, FACT, DUF5, AT4G06595, UBP21, PSK2,
GRP5, TPPD, AT3G52510, AT3G28850, AT1G53050, AT3G54440, CBL2, AT1G50380, AT3G12955, AT2G06640, AT2G26920, ATL43, AT3G53840, AT3G30750, AT1G58400, AT4G32240, AT5G35805, AT1G01640, PP2-A1, FBW2, CIPK13, AT1G34160, MTPA1, AT5G35200, AT2G35760,
SLAH1, SSL2, AT4G20100, DGAT3, ARASP, PAD4, SQE2, TRM30, AT1G30130, AT3G02500, AT3G47330, AT5G45850, PSBP-2, MYB101, AT1G49260, AT2G36650, AT3G49070, CML30, AT5G22460, AT2G01440, IAA10, AT4G06494, AT5G52901, AT5G03020, AT2G38250,
AT2G20080, AT2G46140, AT3G43710, AT2G31990, HB-8, AT4G23720, AT3G01085, AT3G43470, AT5G29090, AT2G47310, AT1G77270, AT1G20920, AT1G36936, NIC1, AT1G53430, GOA, AT1G76290, AT3G05327, AT5G35069, ACS, GDH1, AT5G20260, AT2G38010, AT2G39500, AT2G37370,
AT5G55330, TBL20, AT2G28570, AT2G44260, AT5G62420, ALDH3F1, AT1G58390, WRKY20, PAP26, AT4G06565, AT1G76630, AT5G28892, IQD19, AT5G62576, DTA2, AT2G22050, NGA1, AT5G27480, AT5G38490, AT1G60340, CRF1, AT2G42480, AT1G75800, AFH1, AT1G16950,
AT2G29040, AT3G30280, AT1G75370, AT4G11730, CYP71B28, AT1G17430, AT3G46800, RBCS3B, LON2, AT5G65880, AT3G24150, AT1G72600, EXPA7, CYCH;1, AT3G61360, AT1G74820, AT5G47000, AT4G39860, ALDH11A3, LCBK2, AT3G04545, AT1G60160, AT5G67340, ACC2, AT4G27720,
PUP19, AT1G55550, AT3G19320, TI1, VSR2, AT1G30050, AT1G69990, PLP5, AT1G60380, AT5G34865, P4H2, AT4G03450, AT4G31330, CPZ, AT2G43150, PMEPCRF, AT1G59630, HCD1, ATCHR12, AT4G36610, AT1G29730, AT4G30100, AT3G57250, GL3, AT5G19540,
AT4G27270, AT1G11482, AT1G67700, UGT71C4, AT1G29560, AT3G60060, AT2G04930, AT4G20040, SAUR68, AT1G76240, RMR1, CRK23, AT5G42053, AT1G10660, AT5G60720, AT3G49520, SRF5, PTR5, AT5G44820, AT5G41780, AGP27, AT3G42820, CYCP4;3, AT1G22290, AT5G49665,
AT3G33530, NOI, AT4G32640, RTFL1, GATL5, LCR76, PIA1, AT1G09680, PTM, AT3G43770, EXO70B2, CDS1, AT2G24970, SNRK2-8, AT5G52580, IDL3, CRF6, GulLO7, ERF2, AT2G21220, ERCC1, AT3G12020, VPS9B, CLC-A, AT1G69790,
AT1G25240, AT3G42430, AT4G06550, AT5G09880, LOX5, AT5G28826, BG3, AT2G15910, PYE, AT5G48900, CYP82G1, ACO2, AT5G14790, AT1G09410, AT1G29490, AT3G06750, AT4G21640, AT5G49710, AT5G11730, AT1G52910, AT3G54802, AT1G06860, PIRL2, AT5G34500, AT5G52050,
AT1G24640, AT1G74410, AT3G28020, AT1G71360, AT5G43535, LBD16, AT2G32560, AT1G66870, AT3G21310, AT3G01300, AT2G01300, CYP96A3, AT2G05490, AT1G65240, ARP2, AT3G14595, SDP6, AT5G52490, AT5G23600, AT5G31821, ENODL18, AT1G12230, AT3G59680, AT5G47818, XTH16,
GER1, AT1G10040, AT1G57580, RLP52, AT3G60075, AT5G60520, AT3G20980, AT3G24840, AT1G63350, AT3G29635, APG8A, AT1G31093, ESP1, AT4G21705, CYP86B1, AT3G13403, AT2G44255, AT5G33421, AT3G62529, OPT1, NdhT, AT5G19860, AT4G32230, AT1G50590, AT5G44400,
AT2G27980, AT3G50160, AS2, AT4G36790, FKBP53, AT1G15920, GLR2.7, AT3G62010, PIRL6, AT2G33160, AT3G09320, FH3, PUB23, AT5G13370, AT1G67240, AT4G00390, AT5G34857, MYB112, AT1G09110, C4H, AT5G59050, AT5G23390, GLP10, AT3G59455, AT2G28810,
AT1G30440, AT1G60590, CYP71B22, AT2G37910, BLH11, AT3G51220, AT2G41480, HIPP21, AT2G33350, NRT1.1, AT1G18310, AT1G53625, AT4G10780, AT1G07460, AT2G39960, ERD14, CNX1, AT2G25050, PDC3, AT1G08120, AT1G74830, AT4G29710, AT4G08945, CYP77B1, COBL10,
AT2G19310, iqd17, AT2G33300, AT4G29630, AT3G29034, IMS2, AT1G11175, AT1G28860, SS2, AT5G15740, PSBQ-2, AT5G48130, AT1G23520, PRAF1, AT1G13880, AT1G59865, AT1G80960, SERAT2;1, AT1G20657, AT1G32780, AT1G67645, AT1G07920, AT2G17500, AT1G19086, AT3G17110,
AT3G20460, AT1G36110, AT5G64650, PRMT10, AT1G32910, DEP, AT1G64540, PBG1, MYB28, AT4G37030, AT1G09195, CCoAOMT1, WRKY10, AT1G43630, ARR6, BSK11, AT5G58660, CAX1, AT5G60285, J8, AT5G23180, AT3G51870, AT1G36260, AT3G47000, TPK1,
AT3G26050, AT5G17830, AT4G22820, AT2G33200, AT3G23175, PPT2, RLP19, AT1G24270, PRL1, AT4G13968, PLDP1, AT4G12065, AT3G25460, UBA1, WAVH2, WAVE2, AT2G19750, AT3G62890, RLP55, AT5G01734, AT5G60335, AT3G59840, AT4G06479, SWI1, CLPS5,
AT1G51210, AT5G10210, AT5G54910, CCR1, AT2G29250, MIR776, AT1G58410, AT2G25460, AT4G05540, AT3G19400, LBD15, AT5G48710, AT2G24420, AOR, NSH5, AT5G16090, AT1G26420, CNGC16, AT5G46710, CYP716A1, AT4G38890, HSD5, AT4G20190, TAF8, AT1G43070,
AT3G53990, AT5G60710, AT4G38500, AT4G06646, PCAP1, RLP12, NAC084, PRXR1, CPL5, AT5G39200, AT3G11920, AT3G47650, GH9B16, AT3G60410, XRN4, AT1G16860, EIL2, AT2G37700, AT5G51840, AT1G45110, PLC4, AT1G75860, ATPC1, PLL5, PERK9,
AT3G55920, SEC1B, AT3G25290, AT2G17740, AT3G15040, AT3G21340, AT2G26440, AT4G20330, MC8, AT2G26130, GATA23, AT5G36190, AT3G01980, AMY1, AT1G13360, STM, BCAT-2, AT4G11810, GSTU22, AT1G70550, AT3G52527, EDA5, AT2G01360, NDT1, AT2G21500,
AT4G09580, EXPA21, TPR7, CSD2, AT5G39390, NIT1, AT4G14900, AT1G14130, CYP72A10, Tic32-IVa, AT1G51810, DOF1, J2, AT5G38960, AT1G26380, CAX7, PGP10, AT2G14510, AT3G51360, NDP1, AT1G41820, AT1G21790, AT5G25040, AT2G39710, IBR10,
GLN1.3, PTL, TIP5;1, AT3G46600, ARD3, AT1G52660, AT2G21780, NCED2, CM3, AT1G64600, AT1G15450, AT1G13195, MIR172a, ABCI19, AT4G36170, PLP4, CYCB1;4, AT5G44960, BGAL15, UBC9, AT2G28770, AT1G56612, AT2G32295, AT5G37445, AT1G34490,
AT3G29750, AT1G32250, AT1G35900, PAS2, AT2G30310, AT3G02100, MYB46, AT2G39860, AT5G13920, AT3G55860, AT1G30170, AT1G14390, AT1G42980, AGL55, CSLB01, AT3G07540, AT3G27250, AT1G80540, AT5G38005, Erv1, AT4G11800, AT2G01220, NPY5, AT3G29618, AT3G18680,
AT5G60730, AT3G13229, AT2G25052, AT1G44120, AT5G02021, KMS2, AT1G20735, REP, AT1G15002, ACAT2, AT4G22754, AT5G44570, AT5G65687, AT2G39110, AT3G42450, AT1G63105, AT1G73490, AT1G59880, AT1G48540, OFP1, MEE32, AT4G24160, AT3G15770, AT3G07310, GGT2,
XND1, APL, LEJ1, AT1G52370, EIF4A-2, UBC11, RPP1, AT5G57181, AT5G30060, RLP2, AT5G39470, AT5G11470, AT3G61490, AT2G24761, AT5G39540, AT3G22770, AT3G58440, AT1G05990, CHX14, AT3G62430, AT3G26805, AT1G03620, AT2G35380, AT5G63410, MIR857,
AT1G22885, WAT1, ALC, Phox1, AT4G04090, AT1G30757, AT1G27000, UMAMIT4, AT1G04210, AT2G43930, AT2G16450, LOG8, CRK8, AT4G22240, AT4G18540, PP2-A5, AT5G41765, AT5G27950, AT4G28570, PRA1.F1, AT4G14380, NAC064, AT5G05945, LBD37, AT3G60510,
AT4G16460, AT3G15585, AT3G15860, AT5G50150, UBC10, AT4G10690, AT5G40981, HIS1-3, HIPL2, MIR166b, AT1G69760, AT1G47606, AT5G57730, AT2G21420, AT5G51260, AT1G60060, AT1G21475, AT2G39360, AT4G01000, AT2G29160, FLA17, AT5G49680, AT1G01453, VHA-E2, AT3G52860,
AT4G13262, AT5G46530, AT1G51410, AT1G36420, AT2G19280, ATPXG2, ABCA12, AT3G28980, AT2G04150, AT5G64490, ATM, AT1G60130, HB-7, AK-HSDH I, AT4G19110, AT2G16010, AT1G07025, CTL2, AT1G62550, SCE1, DUO3, IAR1, AT1G13970, AT5G20700, GPAT7,
AT3G06530, TZP, AT4G37170, HCF244, AT5G52190, AT1G18900, ELF5A-3, EIF4A1, AT5G45428, SRC2, CIB22, AT5G48060, BBX9, AT2G11880, AT4G18340, FMO GS-OX4, AT2G19290, CYP708A1, AT5G39110, CP33, SOL1, ARF17, AT5G38210, KCR2, AT2G26860,
AT3G62070, AT4G08330, NAC070, SS4, AT1G24230, SULTR1;3, AT4G22800, XW6, AT3G56580, MSL9, AT4G19410, AT1G47350, AOX2, AT5G09770, RR16, AT3G28420, UGT76E1, AT3G47180, OFP9, AT3G32112, AGAL2, AT1G65130, AT2G17080, AT4G33590, GNL2,
AT4G35370, PUR5, AT3G19620, CLE9, AT3G09330, AT3G02370, AT3G46840, AT2G17460, AT3G58310, PPH, GH3.3, GPX8, AT4G31110, AT4G10596, MTM2, AT4G20760, AT5G40510, AT5G44990, RR20, MYBL2, FUT11, AT4G32340, UBP23, AT3G08740, UMAMIT39-psi,
AT2G35155, AT4G22170, AT3G22350, AT4G26350, ESM1, AT2G34290, AT5G01470, NUC-L2, AT3G28412, CLL1, AT4G17840, AT1G21990, AT3G44091, AT5G07640, AT3G04750, AT5G26300, CHR5, OSM34, AT3G23870, AT4G01610, AT3G42181, AT3G44760, BGAL14, AT4G33390, AT3G51057,
AT1G67120, AT5G42210, BBX21, AT1G33290, MYB6, CYP81D8, AT4G20160, AT4G06654, AT2G15100, SQE3, AT4G13860, AT3G15090, ABCG12, AT4G19920, AT5G48940, LCR55, AT3G51070, BGL2, AT1G01260, HAI3, AT5G08220, CYP71B11, AT1G04200, AT3G29572, ARI14,
AT3G51180, AT4G21780, AT5G60060, AT5G57410, AT1G28610, AT4G08420, AT4G08450, MIR168a, AT4G15610, AT2G14690, AT2G34170, AT5G37320, ACS7, CYP705A23, AT1G24575, AT3G47875, AT2G25220, SMG7, AT2G14060, AT2G10265, AT2G31560, XTH13, HDG7, AT4G17830, AT4G30940,
HHP1, AT1G65160, AT3G25570, AT3G50400, AT1G11040, scpl20, XTH21, AT3G01630, AT1G05270, AT4G12160, AT1G10890, AT4G26580, AT1G45120, SK21, AT2G05750, AT4G13180, AT2G40250, PRR1, AT4G06744, BT3, AT1G78990, FHY1, AT1G30945, IRX3, AT3G61390,
NAC090, AT3G45480, AT4G27340, AT1G15800, AT2G17845, AT5G55110, AT3G33193, BGLU16, AT4G13120, TBL4, MEMB12, AT1G63950, AT2G30060, AT1G33350, AT5G27140, MAF1, CRK40, PTR4, AT1G16560, AT4G25940, AT5G04000, AT1G14160, CNGC19, AT5G24100, SHM1,
AT3G21781, AT1G28090, FRS6, AT1G61600, ARI5, CESA9, AT5G42895, CYP705A4, AT2G30090, G3Pp3, AT4G13540, CYP71B29, AT2G12475, AT2G30690, CRK32, ATCHX1, AT4G18920, AT3G24100, PORA, AT3G44070, AT3G49970, EXT13, AT1G78882, AT4G22065, AT4G36520,
AT1G29010, EXPB2, AT4G38370, AT4G22470, CRF7, AT3G02480, YAO, RPS5B, MLO2, AT3G20640, AT1G72690, AT2G14880, AT2G10670, AT1G17030, HOL2, AT3G24530, AT5G15110, AT5G28910, PNG1, AT1G76280, SERAT1;1, AT3G19240, AT1G52000, NAC050, LBD7,
BGLU1, AT3G57620, AIG1, CYP702A1, MYB85, CYP71B5, CCL, AT3G33070, AT4G15430, AT5G61970, AT1G47389, AT5G48740, AT2G17960, AT4G02465, AT1G36070, AT1G20823, AT3G02810, AT2G42360, RTFL19, PAP22, AT1G49110, AT5G37000, AT1G75290, bZIP68, AT3G19508,
AT5G55450, AT3G57280, AT2G36770, CRK25, AT3G49150, EIF3E, AT5G43440, AGL94, ATM1, HDT4, AT1G33480, AT5G67385, AT4G14226, NFS1, AT3G47080, AT4G09450, PIF7, AT2G39490, PSAH-1, AT5G59260, AT4G13530, AT2G11320, AT1G44920, AT5G07710, AT1G78840,
AT4G06658, AT5G64450, AT5G53570, AT3G07070, AT1G17010, ZAT11, AT1G27930, AT5G54661, AT4G06496, AT5G47900, IAA9, HSFA1D, AT1G13630, VSR7, DIR5, CSI1, AT4G15060, AT2G35030, FBA2, GLU2, NIT2, AT5G01320, chx28, AT3G16370, AT2G11640,
AT3G50120, AT2G41610, CYP707A3, AT1G06645, AT1G56400, PLC1, CCR2, AT5G41310, AT1G47680, AT2G19410, AT2G38840, AT1G79640, AT5G28996, UGT73B2, AT4G18425, AT1G69252, AT3G42570, AT1G55270, PP2-B15, AT3G57800, FER3, AT4G29030, CCT1, AT5G13810, TAS1C,
AT4G12270, GA20OX5, KCS6, AT5G42960, TIP2, AT1G70209, BSK2, AT4G08380, AT2G13190, C/VIF1, AT4G33970, AT2G33845, AT5G38197, AT3G16650, AT4G08895, AT5G22690, AT4G08555, FRO1, AT5G34870, AT1G51050, CSTF77, AT4G08035, AT3G56360, TPR12, AT1G06640,
UF3GT, AT3G27450, AT2G43240, ASIL2, AT5G10970, RIP2, AT4G38020, LUL2, PPa3, GUS3, AT2G44760, AT5G59000, AT1G49290, PnsB1, AKR4C10, AT5G58980, TIP4;1, NTRC, FRO5, AT1G63600, AT3G46710, AT1G06265, AT1G24430, FRU, AT5G43620,
BGLU4, AT3G50295, CAD9, WRKY47, AT4G39780, CASP2, AT1G51540, AT3G13830, AT3G17280, AT1G44080, UGT71B5, AT1G51440, AT1G75960, FLP1, MKK10, AT1G02960, AT3G63360, SVL5, AT5G53800, AT4G23915, AT1G28250, AT5G50460, AT5G08250, MPK5, AT2G24160,
AT2G06140, AT1G61575, LAC12, E12A11, AT1G22180, PDF1.3, MBF1C, GLUR2, AT5G23360, AT3G20990, AT3G01190, AT3G11964, AT5G05282, ARPC3, GEK1, AT4G09316, HAP2, AT4G13710, AT5G37710, AT2G39690, AT1G26690, NHL1, AT3G44370, AT5G32975, AT3G42090,
AT4G12940, AT1G07615, ACT4, RIC3, MAX2, AT2G29610, AT1G66860, AT5G51540, AT5G06520, AT1G24110, AT3G30705, AT5G46170, ORP4A, ABCG42, FTIP1, AT4G00467, CKI1, scpl33, emb2731, AT2G30530, AT2G10470, AT4G31810, AT1G49900, CARA, AT1G53780

Transcription factor: NAC045 (AT3G03200)
